Disease: primary open angle glaucoma
Species: Homo sapiens
Database: Rat Genome Database disease ontology annotations
Description: An open-angle glaucoma that is characterized by the absence of any apparent obstruction of aqueous outflow through the trabecular meshwork with gonioscopy, but often with elevated intraocular pressure.
Identifier: DOID:1070
Synonyms: chronic simple glaucoma; POAG
Parent terms: is a open-angle glaucoma
Child terms with annotated genes: juvenile glaucoma (10); Glaucoma 1, Open Angle, P (1); Glaucoma 1, Open Angle, F (1); Glaucoma 1, Open Angle, H (1); Glaucoma 1, Open Angle, B (1); Glaucoma 1, Open Angle, E (1); Glaucoma 1, Open Angle, O (1); Glaucoma 1, Open Angle, G (1)
Evidence codes: IAGP association of genotype and phenotype; IEP expression pattern; IMP mutant phenotype; ISO sequence orthology; ISS sequence or structural similarity

Genes annotated directly (40):
- ACVR1 (activin A receptor type 1): IAGP PMID:33443061
- ADAMTS10 (ADAM metallopeptidase with thrombospondin type 1 motif 10): ISO from OMIA PMID:1428571
- ADAMTS17 (ADAM metallopeptidase with thrombospondin type 1 motif 17): ISO from OMIA PMID:26277300
- ADIPOQ (adiponectin, C1Q and collagen domain containing): IAGP PMID:22553514
- ADRB2 (adrenoceptor beta 2): onset, IAGP PMID:16785856
- APOE (apolipoprotein E): susceptibility, IAGP PMID:17706090
- BDNF (brain derived neurotrophic factor): IEP PMID:21076359
- CARD10 (caspase recruitment domain family member 10): IAGP from ClinVar PMID:27896285
- CAV1 (caveolin 1): IAGP PMID:20835238; IAGP PMID:24572674
- CAV2 (caveolin 2): IAGP PMID:24572674
- CDKN1A (cyclin dependent kinase inhibitor 1A): susceptibility, IAGP PMID:14738489
- COL6A3 (collagen type VI alpha 3 chain): IAGP PMID:34143713
- CYP1B1 (cytochrome P450 family 1 subfamily B member 1): severity, IAGP PMID:16319821 | susceptibility, IAGP PMID:17563717; IAGP PMID:18055790; IAGP PMID:18483560
- DDX3X (DEAD-box helicase 3 X-linked): IAGP from ClinVar PMID:22722829
- EDN1 (endothelin 1): IEP PMID:22406080
- ELN (elastin): IEP PMID:1526740
- ESR2 (estrogen receptor 2): IAGP PMID:18195227 | severity, IAGP PMID:20399928
- GLUL (glutamate-ammonia ligase): IEP PMID:22974818
- GSTM1 (glutathione S-transferase mu 1): susceptibility, IAGP PMID:11040079
- GSTT1 (glutathione S-transferase theta 1): susceptibility, IAGP PMID:23747403
- GUCY1A1 (guanylate cyclase 1 soluble subunit alpha 1): ISS from MouseDO
- LAMB2 (laminin subunit beta 2): IAGP PMID:34143713
- LOXL1 (lysyl oxidase like 1): IAGP PMID:19098994
- LTBP2 (latent transforming growth factor beta binding protein 2): IAGP from ClinVar; IAGP from ClinVar PMID:23401661; IAGP from ClinVar PMID:25741868; 1 more
- MBL2 (mannose binding lectin 2): IEP PMID:22335808
- MMP1 (matrix metallopeptidase 1): IAGP PMID:23441116
- MYOC (myocilin): IAGP from ClinVar; IAGP PMID:10196380; IAGP from ClinVar PMID:10545602; 14 more | severity, IAGP PMID:11595024; IAGP PMID:16431959 | susceptibility, IAGP PMID:12189160; IAGP PMID:19145250; IAGP PMID:21655360; 1 more
- NOS3 (nitric oxide synthase 3): IAGP PMID:20069064; IAGP PMID:21245953; IAGP PMID:9493554 | susceptibility, IAGP PMID:19815736; IAGP PMID:21670344; IAGP PMID:22561696
- NTM (neurotrimin): susceptibility, IAGP PMID:22661486
- OGG1 (8-oxoguanine DNA glycosylase): IAGP PMID:23499241
- OPA1 (OPA1 mitochondrial dynamin like GTPase): IEP PMID:21552501
- OPTN (optineurin): IAGP from ClinVar; IAGP from OMIM; IAGP from ClinVar PMID:11834836; 19 more | susceptibility, IAGP PMID:15226658; IAGP PMID:15557444
- PON1 (paraoxonase 1): susceptibility, IAGP PMID:22553514
- SOD2 (superoxide dismutase 2): susceptibility, IAGP PMID:23638916
- TBK1 (TANK binding kinase 1): IAGP from ClinVar PMID:25700176
- THBS1 (thrombospondin 1): IAGP PMID:34143713
- TLR4 (toll like receptor 4): susceptibility, IAGP PMID:22831837
- TNF (tumor necrosis factor): IAGP PMID:15557444
- TP53 (tumor protein p53): susceptibility, IAGP PMID:23049825
- WDR36 (WD repeat domain 36): IAGP PMID:16723468; IAGP from ClinVar PMID:25741868; IAGP from ClinVar PMID:28492532 | susceptibility, IAGP PMID:15677485

Shown not to apply (13):
- WDR36 : no association, IAGP PMID:16876519
- MYOC : no association, IAGP PMID:12215093
- NOS3 : no association, IAGP PMID:21245953
- LOXL1 : no association, IAGP PMID:18223248
- GSTM1 : no association, IAGP PMID:12873455
- OPTN : no association, IAGP PMID:19172505
- CDKN1A : no association, IAGP PMID:15807891
- OPA1 : no association, IAGP PMID:16785854; IAGP PMID:17188046; IAGP PMID:18079692
- GSTT1 : no association, IAGP PMID:23206929; IAGP PMID:23827458
- MMP1 : no association, IAGP PMID:20808730
- CAV1 : no association, IAGP PMID:22876122
- APOE : no association, IAGP PMID:15525904
- MMP9 (matrix metallopeptidase 9): no association, IAGP PMID:20808730

Further genes annotated to more specific terms (11):
- ASB10 (ankyrin repeat and SOCS box containing 10)
- EFEMP1 (EGF-like fibulin extracellular matrix protein 1)
- FASTKD1 (FASTK mitochondrial RNA regulator 1)
- FOXC1 (forkhead box C1)
- FREM2 (FRAS1 related extracellular matrix 2)
- IFIH1 (interferon induced with helicase C domain 1)
- KCNQ2 (potassium voltage-gated channel subfamily Q member 2)
- NF1 (neurofibromin 1)
- NTF4 (neurotrophin 4)
- PAX6 (paired box 6)
- VLDLR (very low density lipoprotein receptor)
